# PCGF2 (polycomb group ring finger 2)

Organism: Homo sapiens
Source: TransmiR v3, ChIP-seq

Level 1: binding at a predicted promoter (45):
hsa-mir-1267, hsa-mir-20a, hsa-mir-3659, hsa-mir-3666, hsa-mir-6720, hsa-mir-219a-2, hsa-mir-18a, hsa-mir-3616, hsa-mir-8485, hsa-mir-5580, hsa-mir-19a, hsa-mir-4690, hsa-mir-2909, hsa-mir-1305, hsa-let-7a-3, hsa-mir-1469, hsa-mir-3619, hsa-mir-9-2, hsa-mir-11181, hsa-mir-9718, hsa-mir-548v, hsa-mir-4474, hsa-mir-3940, hsa-mir-4763, hsa-mir-921,
hsa-mir-6507, hsa-let-7b, hsa-mir-6068, hsa-mir-196b, hsa-mir-4473, hsa-mir-92a-1, hsa-mir-9-3, hsa-mir-3665, hsa-mir-17, hsa-mir-19b-1, hsa-mir-4464, hsa-mir-12136, hsa-mir-5682, hsa-mir-4714, hsa-mir-12125, hsa-mir-6731, hsa-mir-4476, hsa-mir-219b, hsa-mir-346, hsa-mir-4540

Level 2: binding at a promoter supported by high-throughput data (22):
hsa-mir-4421, hsa-mir-4485, hsa-mir-4281, hsa-mir-6814, hsa-mir-6785, hsa-mir-8055, hsa-mir-10a, hsa-mir-1247, hsa-mir-8063, hsa-mir-1915, hsa-mir-4659a, hsa-mir-605, hsa-mir-3131, hsa-mir-615, hsa-mir-6841, hsa-mir-4297, hsa-mir-4323, hsa-mir-8057, hsa-mir-5582, hsa-mir-6884, hsa-mir-6500, hsa-mir-10b
